Organism: Homo sapiens
Source: Rat Genome Database disease ontology annotations
Evidence codes: EXP inferred from experiment; IAGP association of genotype and phenotype; ISO sequence orthology; ISS sequence or structural similarity

Genes annotated directly (2):
- MYH3 (myosin heavy chain 3): IAGP from ClinVar; IAGP from ClinVar PMID:17576681; IAGP from ClinVar PMID:25741868; 1 more
- FLNB (filamin B): EXP from CTD PMID:14991055; IAGP from ClinVar; IAGP from OMIM; 9 more

Disease: spondylocarpotarsal synostosis syndrome
A bone development disease that is characterized by postnatal progressive vertebral fusions frequently manifesting as block vertebrae, contributing to an undersized trunk and a disproportionate short stature, scoliosis, lordosis, carpal and tarsal synostosis, with club feet and a mild facial dysmorphism, and that has material basis in autosomal recessive inheritance of homozygous or compound heterozygous mutation in the filamin B (FLNB) gene on chromosome 3p14.3.
Identifier: DOID:0090116
Synonyms: congenital scoliosis with unilateral unsegmented bar; congenital synspondylism; SCT; SCT syndrome; spondylocarpotarsal syndrome; spondylocarpotarsal synostosis
Parent terms: is a autosomal recessive disease; is a scoliosis; is a synostosis; is a syndrome; is a Multiple Abnormalities
